disease by infectious agent
Xenopus laevis, Alliance of Genome Resources disease annotations

A disease that is the consequence of the presence of pathogenic microbial agents, including pathogenic viruses, pathogenic bacteria, fungi, protozoa, multicellular parasites, and aberrant proteins known as prions.

Identifier: DOID:0050117
Synonyms: communicable disease; communicable diseases; infection; infections; infectious disease; infectious diseases
Parent terms: is a disease
Child terms with annotated genes: parasitic infectious disease (147); Pelvic Infection (8); Intraabdominal Infections (21); Bacterial Infections and Mycoses (417); viral infectious disease (481)
Further genes annotated only to more specific terms: 691
Evidence codes: IEA electronic annotation

Associated genes (7):
- ercc5.L (excision repair cross-complementation group 5 L homeolog): implicated via orthology, IEA based on ERCC5 (Hsa)
- fgf2.L (fibroblast growth factor 2 L homeolog): implicated via orthology, IEA based on FGF2 (Hsa)
- fgf2.S (fibroblast growth factor 2 S homeolog): implicated via orthology, IEA based on FGF2 (Hsa)
- irak4.L (interleukin 1 receptor associated kinase 4 L homeolog): implicated via orthology, IEA based on IRAK4 (Hsa)
- mbl2.L (mannose binding lectin 2 L homeolog): implicated via orthology, IEA based on MBL2 (Hsa)
- serpind1.L (serpin peptidase inhibitor, clade D (heparin cofactor), member 1 L homeolog): implicated via orthology, IEA based on SERPIND1 (Hsa)
- serpind1.S (serpin peptidase inhibitor, clade D (heparin cofactor), member 1 S homeolog): implicated via orthology, IEA based on SERPIND1 (Hsa)
